Set: retinal vascular disease
Species: Homo sapiens
Database: Harmonizome dataset DISEASES Text-mining Gene-Disease Association Evidence Scores
Set type: disease
Association: gene-disease associations from automated text-mining of biomedical literature
Measurement: association by text-mining

Genes (541):
VEGFA, INS, FZD4, AKR1B1, STK38, NDP, ALB, ICAM1, TSPAN12, OCLN, IGF1, HBA1, HBA2, FLT1, ACE, LRP5, F5, ANGPT2, PLAT, FN1, TJP1, NOS3, FGF2, CCL2, CLDN5,
CASP3, MTHFR, SOD2, KDR, CDH5, AGER, IL6, CCN2, VWF, VCAM1, PGF, SERPINC1, PLG, AKT1, SST, ANGPT1, KCNJ10, TGFB1, EDN1, SERPINE1, MMP9, DECR1, F8, ATP6AP2, RHO,
SERPINF1, HIF1A, MMP2, F2, OPN4, PROS1, TNF, MLXIPL, SUCNR1, SORD, IGFBP3, KCNIP3, PPARG, COL18A1, IL1B, HS6ST3, CRP, AOC3, FDX1, DNTT, PDGFB, TGFB2, GLUL, IGSF21, GPX1,
CCN1, SEBOX, IKBKG, CLDN1, CXCL8, ZNF408, AGTR1, GPX5, GPX4, TMEM63B, CLDN7, VEGFB, FGF1, INSR, SLC2A1, PLVAP, PDGFC, FZD1, KLKB1, CAT, BDNF, CRB1, TIMM44, THBS1, TMEM217,
POU4F1, CARHSP1, GFAP, IGFBP1, COMMD6, LAMA3, LRP6, ANXA5, ALLC, EPOR, ADM, CXCL12, TIMP1, BAX, KLK1, SELE, CXCL10, RPE65, CTC1, PF4, KNG1, HMGB1, TIMP3, NRP1, APOB,
ARHGEF15, PLEKHB2, SPTBN5, ATF4, EPO, CEP162, F3, AIF1, SETD7, FYN, UCP2, SLC1A3, CASP14, LOX, GSR, TVP23B, C1orf167, MYO5C, GSAP, CD34, APOA1, SH3BP4, HGF, SYP, NID1,
TIMP2, AQP4, OGT, GCG, MAPK8, PSD, NPY2R, COG2, TXNIP, NOX4, SOD3, ADCYAP1, NAGPA, SGF29, THBD, SAG, PARP1, SSTR2, APLNR, GJA1, TFAM, OPTC, ARL4C, REN, JUN,
NGF, CHN2, PPBP, RPS21, DGKD, TNC, ELOVL2, SGIP1, DUSP11, LEP, SIGMAR1, AGK, ZDHHC23, TREX2, GAPDH, CAV1, PPARA, PLXDC1, HEYL, PTX3, RHOJ, ATF6, FDXR, GADD45G, ROBO4,
CEP135, NSMAF, DDIT4, IRS1, DHX58, APOH, F12, RCVRN, RAX, ACTB, DDAH1, PTGS2, CRYBA1, MET, GRIA4, CALCR, AQP12A, ZMYM5, EDNRA, VKORC1, ENTPD5, G6PD, RAC2, ACTG1, ITGAM,
POU2F3, ARHGAP22, SPATA13, TPT1, SLC25A21, DNAH8, CAPN1, TBXAS1, GORASP2, GLO1, TAS1R1, MGST1, GLP1R, ESAM, SELP, LOXL1, DHDH, FBLN2, RBP3, CLEC11A, MMP1, CACNA1B, BMP8B, WDR20, GH1,
SERPINF2, TCF7L2, LCN1, ENY2, CAPZB, KDM1A, SEPTIN8, ADRB3, HMGCR, EXOC7, HRC, NPY, DMRTA1, ITGA2, PLXDC2, LPA, SRSF6, PRR4, AGT, UCP1, KMT5C, EPHB4, FRMD3, CCL3, HMOX1,
SLC22A9, DDAH2, EDA, PON1, LACRT, GRIA1, P2RX7, MSRB1, FASLG, HCAR2, PER1, CARD17P, TIMM23, NOTCH1, MMP10, RBP4, OXR1, BTC, TF, HLA-DMA, SSTR1, IGFBP2, CADPS2, CYGB, HSPB1,
HSPA6, AGGF1, AIFM1, ITGAL, CFH, CADM1, TSPO, PIGF, ADRB1, DFFB, PRKRA, PLPP3, PTGIR, MIOX, IGF1R, MYOC, MMS19, SDC2, PON2, NPPA, HP, PITX1, ENPP2, HPR, CREB1,
CFAP74, NPR3, PDGFRB, HRG, COTL1, CNTF, FOXO4, ANG, GBP2, STAT3, EIF4EBP2, MYSM1, CAPN10, LPAR3, UGCG, HERPUD1, OR10A4, SEMA3A, CX3CR1, SUV39H2, EDN2, PEX19, CST3, EIF2AK3, CD36,
KCNMA1, PHIP, MAPK3, NTN1, GLMN, GJC3, NUTF2, ETS1, CD79A, TKT, ELOVL1, CGN, BLOC1S6, RING1, SMOC2, RGR, BDKRB1, LDLRAD4, SIK2, MPDZ, GDNF, TRIP11, AQP11, SCG2, WTAP,
CD68, SRC, SMAD2, PRL, SLC17A6, RS1, ITIH2, ELOVL4, MGAT5, UTS2, CLSTN1, SERPIND1, IL31RA, NGFR, LAMB2, ELAVL1, AQP6, WNT1, MAPK14, LPCAT1, PDCD10, KRIT1, SOX18, TINF2, GCNT2,
FOXC2, RASA1, CD63, ACVRL1, CSH1, CSH2, SLC17A5, NAAA, NDUFS2, SORL1, APOA4, PAX6, INA, CXCL5, SLC38A5, NOTCH3, TUBA1B, MAOA, ARHGEF9, OR4F29, CYP11A1, SSTR3, NOTCH4, POLK, GRAP2,
CA1, WNT7B, MYCN, SYCN, TACSTD2, SLC6A6, TERT, HPX, ABL2, NF2, COL2A1, CD3D, CCN4, PER3, CYP2J2, RFC2, GPNMB, NKX6-2, CX3CL1, PROM1, NADK, CD151, SLC22A7, SEPTIN11, KANK1,
TIE1, EFNA5, ARHGEF16, MEGF6, CROCC, SIVA1, PDCL, PTGES3, SLC7A4, SV2A, SCNN1A, SRSF5, AQP5, FGF21, EFNB2, SLC3A1, CAPN5, CAMK2G, POR, BDKRB2, SLC28A1, ABCC6, CHI3L1, CD47, VASH1,
PHYH, ANGPTL6, CAMK4, CCL5, SLC5A4, PLEK, FCN3, MT1A, CORT, HAS1, FGF5, CYB5A, AHR, NDUFS7, LIG3, ADAM10, SLC29A2, MT2A, LTF, CD99, LAD1, SLC22A2, IGBP1, DCT, ABCA2,
TGFBI, CYP20A1, NTF3, LAMP1, CCR2, GOLPH3, SLC30A10, MMP3, CXCL6, CD9, NEO1, CRYAB, ATP7B, MMP7, DUOX2, HSP90AB1, GHR, CRYBB2, SELL, CARD10, CTSF, SLC22A8, SERPINA4, CCL1, MMP14,
CREM, SLC7A9, RP1L1, PPT1, GPR176, GLB1, LAMA4, IRX6, MTM1, CCL11, TBX1, ROBO1, PIK3R1, GAD2, IRS2, EPHB3
